Organism: Homo sapiens
Source: miEAA, miRBase Seed family mature

microRNAs (1):
- hsa-miR-4494

microRNA set: CAGACUG
